Organism: Homo sapiens
Source: HGNC gene groups

Members (8):
RUBCNL RUBCN UVRAG PIK3R4 PIK3C3 BECN1 ATG14 NRBF2

Gene group: PIK3C3 complex subunits
The Beclin1–class III phosphatidylinositol 3-kinase (PI3KC3) complex produces an autophagy-specific pool of phosphatidylinositol 3-phosphate (PI3P). Inhibition of the activity or loss of the lipid kinase components inhibits autophagy. BECN1 interacts with a number of proteins, forming multiple functionally distinct complexes, and this allows Beclin1 to respond to different signals regulating autophagy. References: PMID:28059666, PMID:25586377, PMID:18843052, PMID:28306502.
Identifier: HGNC group 1596
